# phosphatidylinositol-4,5-bisphosphate binding

Organism: Gallus gallus
Source: Gene Ontology annotations
Aspect: molecular function
Evidence codes: IBA biological aspect of ancestor; IEA electronic annotation; ISS sequence or structural similarity

Binding to phosphatidylinositol-4,5-bisphosphate, a derivative of phosphatidylinositol in which the inositol ring is phosphorylated at the 4' and 5' positions.

Genes annotated directly (5):
- VIL1 (villin 1): enables, IBA; IEA; ISS
- KCNJ3 (Potassium inwardly rectifying channel subfamily J member 3): enables, ISS
- MAPKAP1 (mitogen-activated protein kinase associated protein 1): enables, IBA; IEA
- SESTD1 (SEC14 and spectrin domain containing 1): enables, IBA; IEA
- GRAMD2 (GRAM domain containing 2): enables, IBA; IEA

Genes annotated directly: enables, IEA (30):
- HIP1R (huntingtin interacting protein 1 related)
- SDCBP2 (syndecan binding protein 2)
- CGAS (cyclic GMP-AMP synthase)
- KCNQ1 (potassium voltage-gated channel subfamily Q member 1)
- PLCD1 (phospholipase C delta 1)
- SNX18 (sorting nexin 18)
- A0A8V0YRI6
- OBSCN (obscurin, cytoskeletal calmodulin and titin-interacting RhoGEF)
- PLCZ1 (phospholipase C zeta 1)
- SDCBP (syndecan binding protein)
- KRIT1 (KRIT1, ankyrin repeat containing)
- TTPA (alpha tocopherol transfer protein)
- DNM1 (dynamin 1)
- AMER1 (APC membrane recruitment protein 1)
- COMMD1 (copper metabolism domain containing 1)
- PFN2 (profilin 2)
- SNX21 (sorting nexin family member 21)
- OSBPL2 (oxysterol binding protein like 2)
- RAB35 (RAB35, member RAS oncogene family)
- DFNA5 (DFNA5, deafness associated tumor suppressor)
- LDLRAP1 (low density lipoprotein receptor adaptor protein 1)
- FZD7 (frizzled class receptor 7)
- KCNJ1 (potassium inwardly rectifying channel subfamily J member 1)
- TWF2 (twinfilin actin binding protein 2)
- SYT9 (synaptotagmin IX)
- PLCB1 (phospholipase C beta 1)
- EXOC7 (exocyst complex component 7)
- ACTN2 (actinin alpha 2)
- MTSS1L (MTSS1L, I-BAR domain containing)
- TULP1 (tubby like protein 1)

Genes annotated directly: enables, IBA (15):
SVIL, SCIN, PICALML, FCHSD1, FRMPD4, VILL, LOC422308, FCHSD2, GSDMA, CAPG, GSN, FLII, EXOC1, SNAP91, PICALM

Genes annotated directly: enables, IEA; ISS (4):
- AMER2 (APC membrane recruitment protein 2)
- KCNJ2 (Potassium inwardly rectifying channel subfamily J member 2)
- MYO1G (myosin IG)
- RAG2 (recombination activating gene 2)

Identifier: GO:0005546
Synonyms: 1-phosphatidyl-1D-myo-inositol 4,5-bisphosphate binding; phosphatidylinositol 4,5-bisphosphate binding; PtdIns(4,5)P2 binding
Parent terms: is a phosphatidylinositol phosphate binding; is a phosphatidylinositol bisphosphate binding
